GO term: NADPH oxidase complex
Species: Homo sapiens
Database: Gene Ontology annotations
Description: A enzyme complex of which the core is a heterodimer composed of a light (alpha) and heavy (beta) chain, and requires the cytosolic regulatory subunits at least NCF1/p47-phox, NCF2/p67-phox, NCF4/p40-phox and the small GTPase RAC1 or RAC2 for activity. Functions in superoxide generation by the NADPH-dependent reduction of O2.
Identifier: GO:0043020
Parent terms: is a plasma membrane protein complex; is a oxidoreductase complex
Aspect: cellular component
Evidence codes: IBA biological aspect of ancestor; IDA direct assay; IEA electronic annotation; IMP mutant phenotype; IPI physical interaction; NAS non-traceable author statement; TAS traceable author statement

Genes annotated directly (16):
- NOXA1 (NADPH oxidase activator 1): part of, IDA PMID:16636067; IBA; IEA
- NCF4 (neutrophil cytosolic factor 4): part of, NAS PMID:24598074; IDA PMID:38355798; IDA PMID:8280052; IEA; 1 more
- RAC3 (Rac family small GTPase 3): part of, NAS PMID:24598074
- NOX1 (NADPH oxidase 1): part of, IDA PMID:16636067; IBA
- NCF1 (neutrophil cytosolic factor 1): part of, NAS PMID:24598074; IDA PMID:2550933; IDA PMID:38355798; TAS PMID:7938008; 3 more
- NCF2 (neutrophil cytosolic factor 2): part of, NAS PMID:24598074; IDA PMID:38355798; TAS PMID:7938008; IDA PMID:8280052; 2 more
- RAC1 (Rac family small GTPase 1): part of, NAS PMID:24598074; IDA PMID:38355798
- DUOXA2 (dual oxidase maturation factor 2): part of, IPI PMID:25761904
- NOXO1 (NADPH oxidase organizer 1): part of, IDA PMID:16636067
- NOX3 (NADPH oxidase 3): part of, IBA; IEA
- CYBA (cytochrome b-245 alpha chain): colocalizes with, IDA PMID:22423966 | part of, IMP PMID:1763037; NAS PMID:24598074; IDA PMID:3305576; IDA PMID:36241643; 4 more
- DUOX2 (dual oxidase 2): part of, IPI PMID:25761904; IBA; IEA
- DUOX1 (dual oxidase 1): part of, IPI PMID:33420071; IBA; IEA
- RAC2 (Rac family small GTPase 2): part of, NAS PMID:24598074; IDA PMID:38355798
- DUOXA1 (dual oxidase maturation factor 1): part of, IPI PMID:33420071; IEA
- CYBB (cytochrome b-245 beta chain): part of, TAS PMID:12716910; IDA PMID:15338276; NAS PMID:24598074; IDA PMID:3305576; 5 more

Genes annotated directly: part of, IBA (4):
NCF1B, NOX4, NOX5, NCF1C
